FNIP-folliculin RagC/D GAP
Sus scrofa, Gene Ontology annotations

A heterodimeric complex that functions as a GTPase-Activating Protein (GAP) Complex for members of the Rag family of GTPases. In the budding yeast, this complex contains Lst4 and Lst7, while the orthologous mammalian complex contains follicular (FLCN) and either follicular interacting protein 1 (FNIP1) or FNIP2.

Identifier: GO:1990877
Synonyms: BFC complex; FLCN-FNIP1 complex; FLCN-FNIP2 complex; FNIP-Folliculin RagC/D GAP complex; Lst4-Lst7 complex
Parent terms: is a GTPase activator complex
Aspect: cellular component
Evidence codes: IBA biological aspect of ancestor; IEA electronic annotation

Genes annotated directly (1):
- FLCN (folliculin): part of, IBA; IEA

Genes annotated directly: part of, IEA (8):
FNIP2 LAMTOR3 RRAGC RRAGA SLC38A9 FNIP1 LAMTOR5 LAMTOR2
